Organism: Sus scrofa
Source: Gene Ontology annotations
Aspect: biological process
Evidence codes: IBA biological aspect of ancestor

Genes annotated directly (1):
- RTKN (rhotekin): involved in, IBA

GO term: septin ring organization
Control of the formation, spatial distribution, and breakdown of the septin ring.
Identifier: GO:0031106
Synonyms: septin ring organisation
Parent terms: is a septin cytoskeleton organization
